Organism: Homo sapiens
Source: Harmonizome dataset DISEASES Text-mining Gene-Disease Association Evidence Scores 2025
Set type: disease
Association: gene-disease associations from automated text-mining of biomedical literature
Measurement: association by text-mining

Genes (233):
PROP1, POU1F1, HESX1, LHX4, LHX3, ESX1, POMC, PRL, SOX3, IGF1, OTX2, TSHB, PROKR2, AVP, GHRHR, TRH, GNRH1, GLI2, GHRH, GH1, TBX19, IGSF1, ANOS1, GH2, CHD7,
GNRHR, INS, IGFBP3, CRH, TRHR, CSH1, NSMF, FSHB, CSH2, TACR3, KISS1R, PROK2, FGFR1, SOX2, IGSF10, CDON, SIX6, GHR, SST, PITX1, SHH, TAC3, CCDC141, SIX3, FGF8,
HS6ST1, TBC1D32, OXT, IL17RD, PITX2, GCG, CD1A, RNPC3, CD1E, KISS1, CD1B, NR0B1, CTLA4, GPR161, DMXL2, GLI3, BRAF, GHSR, CD1C, ARNT2, FLRT3, AMH, OTUD4, FEZF1, SPRY4,
RPH3A, CD1D, PCSK1, ROBO1, HNF1A, SEMA3A, BMP4, RBM28, GHRL, TG, AIP, NR5A1, ISL1, LEP, GPR101, SHBG, NKX2-1, SYP, CD207, MEN1, POLR3B, VAX1, RNF216, CD68, TPO,
SLC20A1, ZIC2, AFP, SMCHD1, POLR3A, SHOX, PAX6, SMPD3, SRY, SLC15A4, SOX10, TGIF1, CRP, MC2R, CD274, SMIM10L2B, GPT, SEMA7A, RAB3GAP2, FGF17, GATA2, EMX1, LHX2, WDR11, ALB,
TMEM138, IFT172, DISP1, PTCH1, ABCC8, KIF7, CEP41, TCTN1, DCAF17, NODAL, LHX1, IRS4, INSL3, PNPLA6, GNAS, ACE, USP8, HHIP, FOXA2, KCNJ11, CC2D2A, DUSP6, REN, TMEM237, IHH,
MKRN3, SMR3A, RAB3GAP1, MAGEL2, LRRIQ3, CTNNB1, SMPD2, HYLS1, LRTM3, IGF2, FOXH1, SEMA3E, GFAP, ARL13B, PTH, LIM2, HHAT, PROK1, IFNA1, DCHS1, NF1, ALPP, SOX21, SCG2, TCF7L1,
NEUROD4, GLI1, TSHR, RAB2A, POU3F4, WNT4, IFNA17, LDB1, PDCD1, SERPINA7, TCTN3, SSTR5, GPR45, RAX, IFNA7, OTX1, IFNA16, IFNA21, IFNA14, IFNA8, IFNA10, IFNA2, IFNA6, IFNA5, FGF10,
IFNA13, IFNA4, LHX9, GNAL, USP53, PNMA2, TMEM216, MKS1, IGFALS, PRR12, TCTN2, SERPINA6, ATP8B1, LHX8, OFD1, TP53, TMEM67, PRKAR1A, FGF4, AHI1, SMARCB1, CD4, CD34, SSTR2, RPGRIP1L,
TBL1X, TLE1, SOHLH1, NEUROD1, FGF18, IGF1R, ESR1, F2

Gene set: Panhypopituitarism
